Gene list: PMC10240061-Table1.XLSX-down-gene Name
Species: Homo sapiens
Database: Enrichr library Rummagene signatures
Study: PMC10240061
Set type: gene sets mined from supplementary tables of open-access papers
Resource: https://rummagene.com/

Labelled down (73):
ABCB11, ABCG1, ALPK2, ASB18, CA3, CELSR3, CNMD, CPNE4, CRPPA, CSMD1, CSRP3, CYP24A1, DNAJA3, DRC7, ECH1, EDA2R, ELFN2, ELOVL2, EN1, FAM110C, FHL1, FPGT-TNNI3K, GFRA2, GOLGA7B, GPR158,
GRM4, INSYN2B, ITIH6, KCNC1, KCNN3, KLHL32, KY, LACTBL1, LDB3, LIPG, LMCD1, LMO3, LMOD2, LRP11, MALL, MPND, MYH6, MYH7, MYL2, MYOZ2, NCAM2, NMRK2, NMUR1, NOX1, NR0B1,
NSMF, NTRK1, NYAP2, OTOG, OTUD1, PADI2, PLK3, PLN, PMEL, PYROXD2, SCN5A, SIM2, SLC12A5, SLC41A3, SLC4A8, SNX21, TCIM, TECRL, TMPRSS9, TNNI3K, TPPP, TPRN, WNT4
